Organism: Drosophila melanogaster
Source: FlyEnrichr library GO Biological Process 2018
Set type: genes annotated to a Gene Ontology biological process

Genes (11):
bi ci dpp en hh inv Mad ptc shn smo tkv

Set: wing disc anterior/posterior pattern formation (GO:0048100)
